GO term: positive regulation of low-density lipoprotein particle clearance
Species: Homo sapiens
Database: Gene Ontology annotations
Description: Any process that activates or increases the frequency, rate or extent of low-density lipoprotein particle clearance.
Identifier: GO:1905581
Synonyms: positive regulation of LDL clearance; up regulation of LDL clearance; up regulation of low-density lipoprotein particle clearance; up-regulation of LDL clearance; up-regulation of low-density lipoprotein particle clearance; upregulation of LDL clearance
Parent terms: is a positive regulation of lipoprotein particle clearance; is a regulation of low-density lipoprotein particle clearance
Regulates: positively regulates low-density lipoprotein particle clearance
Aspect: biological process
Evidence codes: IDA direct assay; IEA electronic annotation; IMP mutant phenotype; ISS sequence or structural similarity

Genes annotated directly (4):
- LDLRAP1 (low density lipoprotein receptor adaptor protein 1): involved in, IMP (occurs in vascular associated smooth muscle cell; part of cellular response to cytokine stimulus) PMID:28257760
- TREM2 (triggering receptor expressed on myeloid cells 2): involved in, ISS; IEA
- ANXA2 (annexin A2): involved in, IDA (occurs in liver; part of negative regulation of low-density lipoprotein particle receptor catabolic process; part of positive regulation of receptor recycling; has input low-density lipoprotein particle; part of positive regulation of receptor-mediated endocytosis involved in cholesterol transport) PMID:22848640; IEA
- HNRNPK (heterogeneous nuclear ribonucleoprotein K): acts upstream of, IMP PMID:20371611

Complexes and other annotated entities (1):
- ANXA2-PCSK9 complex: involved in, IDA (occurs in liver; part of positive regulation of receptor recycling; part of negative regulation of low-density lipoprotein particle receptor catabolic process; has input low-density lipoprotein particle; part of positive regulation of receptor-mediated endocytosis involved in cholesterol transport) PMID:22848640
